NEK3
Homo sapiens, miEAA, NPInter mature

microRNAs (36):
- hsa-miR-3125
- hsa-miR-218-2-3p
- hsa-miR-27a-3p
- hsa-miR-141-3p
- hsa-miR-380-3p
- hsa-miR-324-3p
- hsa-miR-205-3p
- hsa-miR-98-5p
- hsa-miR-1304-5p
- hsa-miR-3074-3p
- hsa-miR-466
- hsa-miR-889-3p
- hsa-miR-647
- hsa-miR-4500
- hsa-miR-584-5p
- hsa-miR-579-3p
- hsa-miR-340-3p
- hsa-miR-154-3p
- hsa-miR-642a-5p
- hsa-miR-487a-3p
- hsa-miR-185-3p
- hsa-miR-4458
- hsa-miR-563
- hsa-miR-126-3p
- hsa-miR-3158-3p
- hsa-miR-95-3p
- hsa-miR-1224-3p
- hsa-miR-664a-3p
- hsa-miR-181c-3p
- hsa-miR-1257
- hsa-miR-338-3p
- hsa-miR-181b-3p
- hsa-miR-4260
- hsa-miR-369-3p
- hsa-miR-762
- hsa-miR-4283
